CDKN2AIPNL (Homo sapiens): relations recorded in curated interaction databases

CDKN2AIPNL interacts with AGR2 (IntAct/BioGRID) [PMID 32296183]; BCAR1 (BioGRID) [PMID 33001583]; BCLAF1 (IntAct/BioGRID) [PMID 26496610]; BRD4 (BioGRID) [PMID 32416067]; CBL (BioGRID) [PMID 36470425]; CCL3 (BioGRID) [PMID 33961781]; CHAMP1 (IntAct/BioGRID) [PMID 26496610]; CTAG1A (IntAct/BioGRID) [PMID 32296183]; CTAG1B (IntAct/BioGRID) [PMID 32296183]; CUL7 (BioGRID) [PMID 31343991]; HDLBP (BioGRID) [PMID 36244648]; HNF4A (BIND) [PMID 14988562]; KPNA1 (BioGRID) [PMID 33961781]; MYC (BioGRID) [PMID 35013218, 36424410]; MYCN (BioGRID) [PMID 35013218]; NCKAP5L (IntAct/BioGRID) [PMID 26496610]; NTAQ1 (IntAct/BioGRID) [PMID 32296183]; OBSL1 (BioGRID) [PMID 31343991]; PLEKHA8 (IntAct/BioGRID) [PMID 26496610]; PSRC1 (IntAct/BioGRID) [PMID 26496610]; RAF1 (BioGRID) [PMID 36244648]; RBM3 (BioGRID) [PMID 26472337]; RPL3 (BioGRID) [PMID 33961781]; SEC16A (IntAct/BioGRID) [PMID 26496610]; SPTB (BioGRID) [PMID 33961781].
CDKN2AIPNL interacts with TAF12 (IntAct/BioGRID) [PMID 26496610]; WAC (IntAct/BioGRID) [PMID 26496610]; XRN2 (IntAct/DIP/BioGRID) [PMID 24778252, 26496610, 26779609, 29395067, 33961781, 34591612]; ZNF574 (BioGRID) [PMID 33961781].